# retrograde axonal transport of mitochondrion

Organism: Drosophila melanogaster
Source: Gene Ontology annotations
Aspect: biological process
Evidence codes: IBA biological aspect of ancestor; IMP mutant phenotype

The directed movement of mitochondria along microtubules in axons towards the cell body and away from the presynapse.

Genes annotated directly (2):
- Dhc64C (Dynein heavy chain 64C): involved in, IMP PMID:16467387
- Arp10 (Actin-related protein 10): involved in, IBA

Identifier: GO:0098958
Synonyms: retrograde axon transport of mitochondria
Parent terms: is a retrograde axonal transport; is a axonal transport of mitochondrion
